Gene list: striated muscle thin filament (GO:0005865)
Species: Caenorhabditis elegans
Database: WormEnrichr library Coexpression Predicted GO Cellular Component 2018
Set type: genes predicted for the term from their co-expression with genes already linked to it

Genes (121):
- act-1 (Actin-1)
- act-5 (Actin)
- aldo-1 (Fructose-bisphosphate aldolase 1)
- alh-8 (putative methylmalonate-semialdehyde/malonate-semialdehyde dehydrogenase)
- alp-1 (LIM zinc-binding domain-containing protein;PDZ and LIM domain protein Zasp)
- anmt-2 (Nicotinamide N-methyltransferase)
- anmt-3 (Nicotinamide N-methyltransferase-like)
- asb-2 (ATP synthase F(0) complex subunit B2, mitochondrial)
- atf-4 (Transcription factor atf-4 homolog)
- atn-1 (Alpha-actinin, sarcomeric)
- bam-2 (Neurexin-related protein bam-2)
- bar-1 (Beta-catenin/armadillo-related protein 1)
- bcat-1 (Branched-chain-amino-acid aminotransferase, cytosolic)
- blmp-1 (B lymphocyte-induced maturation protein 1 homolog)
- C18B2.5 (G domain-containing protein)
- cal-5 (EF-hand domain-containing protein)
- ccch-1 (C3H1-type domain-containing protein)
- ceh-18 (Homeobox protein ceh-18;POU domain protein)
- clh-1 (CBS domain-containing protein)
- cpn-3 (Calponin-homology (CH) domain-containing protein)
- cpz-2 (cathepsin X)
- csq-1 (Calsequestrin)
- ctsa-2 (Carboxypeptidase)
- ctsa-3.1 (Serine carboxypeptidase ctsa-3.1)
- D2092.4 (Thioredoxin domain-containing protein)
- deb-1 (Vinculin)
- dnj-24 (J domain-containing protein)
- dyc-1 (Dystrophin-like protein 1)
- egl-13 (HMG box domain-containing protein;Transcription factor egl-13)
- egl-15 (Myoblast growth factor receptor egl-15;receptor protein-tyrosine kinase)
- egl-44 (TEA domain-containing protein;Transcription enhancer factor-like protein egl-44)
- exc-15 (NADP-dependent oxidoreductase domain-containing protein)
- exc-5 (DH domain-containing protein)
- exc-7 (RRM domain-containing protein)
- F11E6.8 (Protein kinase domain-containing protein;Serine-threonine/tyrosine-protein kinase catalytic domain-containing protein)
- F35H10.10 (G-protein coupled receptors family 3 profile domain-containing protein)
- F54D1.6 (uncharacterized protein)
- F56F10.1 (Putative serine protease F56F10.1)
- feh-1 (Amyloid beta A4 precursor protein-binding family B member 2-like;Protein Fe65 homolog)
- fkh-9 (Forkhead transcription factor fkh-9)
- fozi-1 (Formin-homology and zinc finger domains protein 1)
- fshr-1 (G-protein coupled receptors family 1 profile domain-containing protein)
- gas-1 (putative NADH dehydrogenase)
- got-1.2 (Aspartate aminotransferase, cytoplasmic)
- gpd-2 (Glyceraldehyde-3-phosphate dehydrogenase 2)
- gpd-3 (Glyceraldehyde-3-phosphate dehydrogenase 3)
- gsnl-1 (Gelsolin-like protein 1)
- gta-1 (putative 4-aminobutyrate aminotransferase, mitochondrial)
- haf-4 (ABC-type antigen peptide transporter)
- haf-9 (ABC-type antigen peptide transporter)
- hif-1 (Hypoxia-inducible factor 1;PAS domain-containing protein)
- ifa-1 (Intermediate filament protein A;Intermediate filament protein ifa-1)
- ifa-4 (Intermediate filament protein ifa-4)
- ifb-2 (Intermediate filament protein ifb-2)
- kgb-1 (GLH-binding kinase 1)
- kin-2 (cAMP-dependent protein kinase regulatory subunit)
- kin-29 (Serine/threonine-protein kinase kin-29)
- kin-36 (Protein kinase domain-containing protein)
- klp-4 (Kinesin motor domain-containing protein)
- lec-1 (32 kDa beta-galactoside-binding lectin;Galectin)
- lec-5 (Galectin)
- lev-11 (Levamisole resistant protein 11;Tropomyosin;Tropomyosin isoforms a/b/d/f;Tropomyosin isoforms c/e)
- lim-9 (LIM domain protein;LIM zinc-binding domain-containing protein;Protein espinas)
- mans-2 (Mannosyl-oligosaccharide 1,2-alpha-mannosidase mans-2)
- maph-1.1 (Microtubule-associated protein homolog maph-1.1)
- mbl-1 (Muscleblind-like protein)
- mca-2 (Calcium-transporting ATPase)
- mrp-1 (ABC-type glutathione-S-conjugate transporter)
- msi-1 (RNA-binding protein Musashi homolog 1)
- mup-4 (Transmembrane matrix receptor MUP-4)
- mxl-3 (Protein mxl-3)
- myo-1 (Myosin-1)
- myo-3 (Myosin-3)
- myrf-1 (Myelin regulatory factor homolog 1, N-terminal)
- nep-17 (Peptidase_M13_N domain-containing protein)
- nep-22 (Neprilysin)
- pat-4 (Integrin-linked protein kinase homolog pat-4)
- pcp-3 (Peptidase S28)
- pho-1 (Intestinal acid phosphatase)
- pkc-2 (Protein kinase C;Protein kinase C-like 2)
- prdh-1 (Proline dehydrogenase 1, mitochondrial)
- ptc-3 (Protein patched homolog 3)
- R07E3.1 (Papain family cysteine protease;Pept_C1 domain-containing protein)
- rfip-1 (FIP-RBD domain-containing protein)
- rig-6 (Contactin rig-6)
- saeg-1 (Suppressor of activated egl-4 protein 1)
- sams-1 (putative S-adenosylmethionine synthase 1)
- sdha-1 (Succinate dehydrogenase)
- sem-4 (Spalt-like protein sem-4)
- sma-5 (Mitogen-activated protein kinase sma-5;Protein kinase domain-containing protein)
- smp-2 (Sema domain-containing protein)
- svh-2 (Tyrosine-protein kinase receptor svh-2)
- T03G6.3 (Ectonucleotide pyrophosphatase/phosphodiesterase family member 6)
- T10H10.2 (Sulfhydryl oxidase)
- tag-343 (RNA polymerase II-associated factor 1 homolog)
- tax-6 (Serine/threonine-protein phosphatase 2B catalytic subunit)
- trak-1 (HAP1 N-terminal domain-containing protein)
- twk-18 (TWiK family of potassium channels protein 18)
- twk-8 (Potassium channel domain-containing protein)
- unc-15 (Paramyosin)
- unc-49 (Gamma-aminobutyric acid receptor subunit beta;Neur_chan_memb domain-containing protein;Neurotransmitter-gated ion-channel ligand-binding domain-containing protein;Neurotransmitter-gated ion-channel transmembrane domain-containing protein;uncharacterized protein)
- unc-54 (Myosin-4)
- unc-68 (Ryanodine receptor)
- unc-82 (Protein kinase domain-containing protein)
- unc-95 (LIM domain-containing protein unc-95)
- unc-96 (CRE-UNC-96 protein)
- vab-19 (ANK_REP_REGION domain-containing protein)
- vha-11 (V-type proton ATPase subunit C)
- vha-12 (V-type proton ATPase subunit B 1)
- vha-14 (V-type proton ATPase subunit D)
- vha-16 (V-type proton ATPase subunit)
- vha-19 (V-type proton ATPase subunit S1)
- vha-4 (V-type proton ATPase 21 kDa proteolipid subunit c'')
- vha-5 (V-type proton ATPase 116 kDa subunit a 2)
- vha-6 (V-type proton ATPase 116 kDa subunit a 3)
- wah-1 (Pyr_redox_2 domain-containing protein)
- Y16B4A.2 (Carboxypeptidase)
- Y32F6B.1 (Solute carrier organic anion transporter family member)
- Y43E12A.2 (3CxxC-type domain-containing protein)
- ZC190.4 (SAM domain-containing protein)
- zyx-1 (Zyxin)
